Relations of Homo sapiens S1PR3 in curated interaction databases, through Pathway Commons

S1PR3 interacts with COMT (IntAct/BioGRID) [PMID 32296183]; GNA13 (HPRD) [PMID 10488065]; GNAI1 (HPRD) [PMID 10488065]; GNAQ (HPRD) [PMID 10488065]; GYPB (IntAct/BioGRID) [PMID 32296183]; HTR1A (BIND/BioGRID/HPRD) [PMID 11854302]; ITGB4 (IntAct) [PMID 24851274].
S1PR3 is in a complex with HTR1A (CORUM) [PMID 11854302]; KDR (CORUM) [PMID 20501673]; MAPK1 (CORUM) [PMID 20501673]; MAPK3 (CORUM) [PMID 20501673]; PRKCA (CORUM) [PMID 20501673].